nervous system development
Danio rerio, ZFIN single-gene phenotypes, by affected structure or process

The process whose specific outcome is the progression of nervous tissue over time, from its formation to its mature state.

Identifier: GO:0007399
Parent terms: is a system development; is a animal gross anatomical part developmental process
Child terms with annotated genes: ensheathment of neurons (28); synapse assembly (10); central nervous system development (404); peripheral nervous system development (22); notochord formation (11); prechordal plate formation (6); nerve development (48); neural tube development (58); neurogenesis (414); determination of left/right asymmetry in nervous system (14); autonomic nervous system development (26); branching morphogenesis of a nerve (3); synapse maturation (1); ganglion development (8)
Aspect: biological process
Further genes annotated only to more specific terms: 710

Genes whose perturbation gives this phenotype (12):
- cep290 (centrosomal protein 290): (disrupted) WT + MO1-cep290 ZDB-PUB-060517-14; (disrupted) WT + MO2-cep290 ZDB-PUB-060517-14
- disc1 (DISC1 scaffold protein): (disrupted) disc1<fh291/fh291> (AB) ZDB-PUB-110901-1; (disrupted) WT + MO5-disc1 ZDB-PUB-110901-1
- grna (granulin a): (process quality) WT + MO4-grna ZDB-PUB-101018-29
- lifrb (LIF receptor subunit alpha b): (disrupted) rw0Tg + MO1-lifrb ZDB-PUB-080218-9; (disrupted) AB + MO1-lifrb ZDB-PUB-080218-9
- med13b (mediator complex subunit 13b): (disrupted) knu3Tg + MO2-med13b ZDB-PUB-140820-1
- necab2 (N-terminal EF-hand calcium binding protein 2): (normal process quality) necab2<s4301/s4301>; s4305Tg/s4305Tg ZDB-PUB-220802-2
- nedd1 (NEDD1 gamma-tubulin ring complex targeting factor): (disrupted) WT + MO1-nedd1 + MO2-nedd1 ZDB-PUB-100223-12
- neo1a (neogenin 1a): (disrupted) WT + MO2-neo1a ZDB-PUB-040415-3; (disrupted) WT + MO1-neo1a ZDB-PUB-040415-3
- psmb1 (proteasome 20S subunit beta 1): (decreased process quality) psmb1<hi2939Tg/hi2939Tg> ZDB-PUB-221209-7
- psmc6 (proteasome 26S subunit, ATPase 6): (decreased process quality) psmc6<hi3593Tg/hi3593Tg> ZDB-PUB-221209-7
- satb2 (SATB homeobox 2): (decreased process quality) satb2<svn1/svn1> ZDB-PUB-211022-41
- slc25a46 (solute carrier family 25 member 46): (disrupted) WT + MO1-slc25a46 ZDB-PUB-160821-1; (disrupted) WT + MO2-slc25a46 ZDB-PUB-160821-1
